Organism: Homo sapiens
Source: Enrichr library TargetScan microRNA 2017
Set type: predicted targets of a microRNA
Resource: http://www.targetscan.org/

Genes (571):
PTPN11, CCPG1, CYP8B1, TOR4A, GRIP2, LSS, ANO7, ADCY9, SLC30A5, WNT8B, TMEM204, RPRD1A, SPRY1, GAGE2E, REXO1L1P, VSIG10, PTK6, SOX11, TSPAN5, TRHDE, HJV, FLT1, WDR5, MCF2L2, TMSB10,
APOL6, QTMAN, CLN5, ANKH, SYNCRIP, GAGE6, FCRL3, ZNF555, HACD4, GSR, SEMA6B, RHBDD1, CHAD, TANC2, RASAL2, CARNS1, GAB3, C1orf174, ABO, SLCO4C1, RRP7A, IQCJ, ELOVL5, PLCB3, NLN,
AAK1, TYW1B, CLUH, CYB5R5, DIRAS1, AP4M1, TP53INP2, HDAC4, GGA3, C2CD2, CYYR1, ANTKMT, CABLES1, ATXN3, STAU1, TOR3A, TVP23A, NIPBL, FMNL3, IL27RA, GPRC5B, CCM2, EEIG2, HPCA, HTR2C,
ATP11A, MAZ, EPB41L1, FZD1, NHERF1, TYW1, UNC5D, TNRC6B, GFAP, DGCR2, GAGE12J, SLC6A17, FKBP5, PIK3R5, STEAP1B, MTURN, ADARB2, DGCR8, GPSM3, RUBCN, CD93, CNKSR3, RASD1, ANGPTL7, PFKFB2,
ABL2, JPH3, C20orf173, NMNAT2, PPARGC1A, OSBPL2, RPP25, R3HDM2, ANKRD54, FHIP2B, DAB2, TCTN3, MRO, CAAP1, RSPH10B2, EFNB2, PAX9, ABCC1, GAS7, TFF1, MID1, CAPZB, TSPAN3, SDK1, STMN1,
F11, GAGE10, ARL4C, FAM163B, MAU2, ORAI2, MUC20, GAGE12H, STN1, RFLNB, HELZ, KIR2DL1, CLMN, BCL6, REM2, DOK6, RSPH10B, DNAJC16, CAVIN1, NUPR1, UCHL1, CELF1, CAPN12, SLC36A1, BCL10,
SMC5, ZFTRAF1, ZNF480, CYP2S1, CALN1, ANGPTL2, PNMA5, EDRF1, RASA4, ASCC1, ACVR2B, AKAP11, CTDSPL, CHMP2B, KIR2DS2, CNRIP1, EEF2, SRSF8, DHCR24, TMEM120B, LONRF2, MSL3, SHISAL1, DYRK2, RNF24,
PAGE1, MGRN1, CSDC2, XKRYP7, ZXDC, CLCC1, MNT, UFSP1, FGF9, ZNF33A, ADIPOQ, MAP1B, EBF3, ADCY1, ARMC7, PGM2L1, CCDC170, CDC42BPA, LHX1, ENTREP2, ERC1, RBM19, NFKBIZ, KLRD1, DNAJC3,
LRRFIP1, FXN, INSR, GDPD5, GAGE12C, SEMA4C, TRPS1, SMAD1, GAGE12B, PIRT, TMEM43, PHF21B, CAPN2, KIR2DS5, UPF1, KBTBD11, CCND1, STX1B, BNC2, KIR3DS1, SLC6A20, ALPI, PDK1, RYR2, EIF2S2,
KIR2DS4, SACM1L, AQP4, LINC03040, SLC15A2, ATP2A2, KIR2DL5A, SPAG6, MPPED2, SAMD13, PALMD, PLIN4, IRS1, RALBP1, KIR2DL5B, SHFL, AP5Z1, ARRDC3, E2F1, QSER1, TMPRSS13, ISY1, SLC6A3, GAGE2A, TNF,
XKRY, DCLRE1C, EPG5, SLC25A10, ALX4, TAF8, MOB2, SLC1A2, SLC36A2, ZXDA, MEX3A, ELAVL3, ANO2, TREML2, DNAJC5, ZNF396, GJA3, IQCC, TAFA5, SERPINF1, GAGE13, CACNG8, JAKMIP3, MRTFB, KRT74,
ADAT2, KSR2, NDRG3, CCDC149, EPHB2, CUX1, FAXDC2, PLXDC1, PDZD2, CYP27C1, BTN2A1, OPN5, UNC13A, TNFRSF11A, FSTL4, ATP6V0A2, ZNF264, CMTM4, EIF2S1, AGBL4, DCANP1, ZC3H12D, SCN1B, KIR2DL3, PLOD3,
ARRB1, RAD18, PDXK, IRX2, GAGE2D, EXOSC10, GAGE12E, EML2, ATP4A, GBX2, SLC4A4, NT5M, NTPCR, KIF13B, CYTH3, CD276, A2M, RFLNA, MMS22L, ALDH3B1, ATG5, GRIA3, CCDC85C, BARX2, ODC1,
DUS1L, SYT2, GNA11, MAN1B1, VGLL3, NUTM2D, ZNF395, ZNF304, SLC35F1, RANBP3, WWC3, RAB3IL1, DUSP4, CACNA1E, PAQR4, PHF5A, PRKN, FBXL18, SLC25A53, FLNC, SOX4, SPRED1, SLC25A32, MYH11, COG8,
LMX1A, MED27, ALDH3B2, ATP9A, KIR2DL2, TIMELESS, LAMP2, SLC17A9, TRIP11, BTN2A2, ABCB9, KRTAP10-7, ERBB4, GABBR2, OTP, PEG3, TOM1L2, PDK3, MAD1L1, PAN3, RHBDF1, FBLN2, FOXK1, C1QTNF8, ARHGAP32,
DENND11, LYPD1, PLEKHG4B, UPF3B, BTBD9, ZNF490, VGLL1, TSPAN9, SEMA5A, DLGAP2, IPPK, RNGTT, ZNF516, SLC6A2, DENND1A, USP9X, CPSF4, POLR3H, CRMP1, TRPC7, ABI2, ADGRE2, TPPP, GAN, POTEM,
SH2B2, BEND3, QRFPR, ZNF652, EPN2, ILDR2, NTN1, C1S, SDHC, GIPC1, ADGRB1, FYCO1, PLXNA2, NT5E, CMTM5, ZHX3, HIPK3, RPL22, CCDC169-SOHLH2, AKIRIN1, DGKZ, NIPSNAP1, ADNP, NOC2L, CIAPIN1,
LEMD2, TBX3, MAOA, LEPR, NFATC4, NCCRP1, KIAA1671, NLRC3, RCAN3, SP3, MAP3K13, USH2A, CSRNP3, GPR156, CERK, ASB6, ARFGAP1, SOHLH2, MYO1D, LINC00598, MTAP, C19orf44, GAGE12D, AMER2, CLVS1,
APBA2, KDM2A, ADGRG5, GATA4, DOT1L, NFX1, DHDDS, AGO1, BEST3, MMAB, ZEB2, TEP1, TAFA3, CRX, TRAF3, PDF, ZNF230, ZNF41, LILRA6, MAPK8IP3, TLCD5, CNR2, MYD88, CASKIN1, IGF1R,
ISL2, DAND5, TREM1, MFN2, FSCB, RAB11FIP5, INHBE, CYB5B, SLC52A3, PMPCA, MLEC, RPL10, DHX8, PGF, PDE4C, TMEM221, TUBGCP3, TRIB2, ERG, MNAT1, TMEM184A, RIMKLB, CREBZF, ABHD13, ITPR2,
DGKE, CCL16, NGEF, TRIM37, THSD4, ART1, USP13, PLA2G12A, CPM, EYA4, SLC16A2, FLRT2, SCARB2, EMC8, ATP2B4, GAGE12G, PCGF3, SIM2, SORT1, SYNJ2BP, FIBCD1, NEUROG2, AGPAT3, SMU1, KRT5,
MXRA5, NDST1, ADCYAP1R1, GJB4, CC2D1B, ASCL2, CDC42EP2, MSLN, ALG6, GLRX, INPP5B, SDK2, HOXB3, DNAJC27, HHIPL1, HACD1, PRKAA2, ARHGAP39, B3GALNT2, ATXN7, LRFN1, SDC3, CASP8, MVB12B, PRR14L,
ETS1, ACTR1A, C16orf54, GLS, ETV5, FMN1, KIR2DL4, C15orf32, S100A4, DUSP16, BTRC, NAV1, RASD2, PARD3B, ST3GAL4, LGR4, TMIGD2, MAFK, SMARCD2, PPM1A, IFNA2

Gene set: hsa-miR-187
